Decreased size of teeth
Homo sapiens, Enrichr library DisGeNET

Set type: genes associated with a disease
Resource: https://www.disgenet.org

Genes (81):
- PIGL (phosphatidylinositol glycan anchor biosynthesis class L)
- SUMO1 (small ubiquitin like modifier 1)
- IFT43 (intraflagellar transport 43)
- EYA1 (EYA transcriptional coactivator and phosphatase 1)
- NECTIN1 (nectin cell adhesion molecule 1)
- AXIN2 (axin 2)
- NHP2 (NHP2 ribonucleoprotein)
- B3GAT3 (beta-1,3-glucuronyltransferase 3)
- UBR1 (ubiquitin protein ligase E3 component n-recognin 1)
- PRKD1 (protein kinase D1)
- SIX1 (SIX homeobox 1)
- RBBP8 (RB binding protein 8, endonuclease)
- EVC2 (EvC ciliary complex subunit 2)
- TBL2 (transducin beta like 2)
- NOP10 (NOP10 ribonucleoprotein)
- SEC23A (SEC23 homolog A, COPII component)
- LTBP3 (latent transforming growth factor beta binding protein 3)
- RAP1A (RAP1A, member of RAS oncogene family)
- RFC2 (replication factor C subunit 2)
- MSX1 (msh homeobox 1)
- GJA1 (gap junction protein alpha 1)
- LRP6 (LDL receptor related protein 6)
- IFT52 (intraflagellar transport 52)
- GTF2IRD1 (GTF2I repeat domain containing 1)
- CHSY1 (chondroitin sulfate synthase 1)
- RECQL4 (RecQ like helicase 4)
- LMNA (lamin A/C)
- EDAR (ectodysplasin A receptor)
- EIF2AK3 (eukaryotic translation initiation factor 2 alpha kinase 3)
- TRPS1 (transcriptional repressor GATA binding 1)
- C1R (complement C1r)
- WDR35 (WD repeat domain 35)
- SMARCAL1 (SNF2 related chromatin remodeling annealing helicase 1)
- PAX9 (paired box 9)
- DYNC2LI1 (dynein cytoplasmic 2 light intermediate chain 1)
- DLX3 (distal-less homeobox 3)
- GTF2I (general transcription factor IIi)
- PIGA (phosphatidylinositol glycan anchor biosynthesis class A)
- KMT2D (lysine methyltransferase 2D)
- CACNA1C (calcium voltage-gated channel subunit alpha1 C)
- CDH3 (cadherin 3)
- MLXIPL (MLX interacting protein like)
- EDA2R (ectodysplasin A2 receptor)
- PCNT (pericentrin)
- AMELX (amelogenin X-linked)
- UBE3B (ubiquitin protein ligase E3B)
- C1S (complement C1s)
- PIK3R1 (phosphoinositide-3-kinase regulatory subunit 1)
- IRF6 (interferon regulatory factor 6)
- FGFR1 (fibroblast growth factor receptor 1)
- WDR19 (WD repeat domain 19)
- BAZ1B (bromodomain adjacent to zinc finger domain 1B)
- ERCC6 (ERCC excision repair 6, chromatin remodeling factor)
- LIMK1 (LIM domain kinase 1)
- GHR (growth hormone receptor)
- KDM6A (lysine demethylase 6A)
- IFT122 (intraflagellar transport 122)
- CKAP2L (cytoskeleton associated protein 2L)
- TP63 (tumor protein p63)
- EDA (ectodysplasin A)
- ATP6V0A2 (ATPase H+ transporting V0 subunit a2)
- P4HB (prolyl 4-hydroxylase subunit beta)
- FOXC1 (forkhead box C1)
- C12orf57 (chromosome 12 open reading frame 57)
- CLIP2 (CAP-Gly domain containing linker protein 2)
- ZMPSTE24 (zinc metallopeptidase STE24)
- GLI1 (GLI family zinc finger 1)
- EDARADD (EDAR associated via death domain)
- ELN (elastin)
- WNT10B (Wnt family member 10B)
- CHST3 (carbohydrate sulfotransferase 3)
- RAP1B (RAP1B, member of RAS oncogene family)
- WNT10A (Wnt family member 10A)
- IDUA (alpha-L-iduronidase)
- TGFA (transforming growth factor alpha)
- ORC1 (origin recognition complex subunit 1)
- TFAP2A (transcription factor AP-2 alpha)
- ERCC8 (ERCC excision repair 8, CSA ubiquitin ligase complex subunit)
- EVC (EvC ciliary complex subunit 1)
- FGF3 (fibroblast growth factor 3)
- TWIST2 (twist family bHLH transcription factor 2)
